endosome to lysosome transport via multivesicular body sorting pathway (GO:0032510)
Homo sapiens, miEAA, GO Annotations indirect mature

microRNAs (52):
hsa-miR-100-5p, hsa-miR-124-3p, hsa-miR-125b-5p, hsa-miR-128-3p, hsa-miR-1296-5p, hsa-miR-1301-3p, hsa-miR-155-5p, hsa-miR-186-5p, hsa-miR-18a-3p, hsa-miR-18a-5p, hsa-miR-18b-5p, hsa-miR-193a-3p, hsa-miR-196a-5p, hsa-miR-19a-3p, hsa-miR-19b-3p, hsa-miR-216a-3p, hsa-miR-222-3p, hsa-miR-25-3p, hsa-miR-26a-5p, hsa-miR-26b-5p, hsa-miR-296-3p, hsa-miR-3125, hsa-miR-3185, hsa-miR-32-5p, hsa-miR-335-5p,
hsa-miR-361-3p, hsa-miR-361-5p, hsa-miR-363-3p, hsa-miR-367-3p, hsa-miR-3681-3p, hsa-miR-383-5p, hsa-miR-3916, hsa-miR-4433a-3p, hsa-miR-4735-3p, hsa-miR-4768-3p, hsa-miR-4772-5p, hsa-miR-488-3p, hsa-miR-5094, hsa-miR-5186, hsa-miR-526b-5p, hsa-miR-548m, hsa-miR-5681a, hsa-miR-6730-5p, hsa-miR-6780a-3p, hsa-miR-6859-5p, hsa-miR-6881-3p, hsa-miR-7111-3p, hsa-miR-877-3p, hsa-miR-92a-3p, hsa-miR-92b-3p,
hsa-miR-93-5p, hsa-miR-935
